PMC10290283-biol-2022-0622-sm3.pdf-70-CUX2 CUX2
Homo sapiens, Enrichr library Rummagene transcription factors

Study: PMC10290283
Set type: gene sets mined from supplementary tables of open-access papers
Resource: https://rummagene.com/

Genes (51):
PSG4, MORN1, PSG1, HS3ST1, HES6, PSG3, PSG7, CEACAM1, MT2A, SELENOW, SERTAD3, LITAF, MT1X, PIGG, PCDHB9, PCDHB10, PSG8, GRIA1, COL9A2, DHRS4L1, PLXNA1, HSPA4, ARMCX6, PSG9, RS1,
WDPCP, CEACAM5, SNAP47, TIGD4, ONECUT1, CEACAM6, NDRG3, SOX13, RNF6, ENHO, DYNLT2, PAPLN, JAZF1, DHRS4, CEACAM7, PBXIP1, COL5A2, RAB6B, SLC18B1, DHRS4L2, H2AC25, MAGT1, PBLD, ABHD4, PSG6,
SIRAL2
